CD2BP2 (Homo sapiens): relations recorded in curated interaction databases

CD2BP2 interacts with AAR2 (BioGRID) [PMID 28561026, 35271311]; ACAD11 (IntAct/BioGRID) [PMID 28514442, 28561026, 32296183, 33961781, 35271311]; AHCYL1 (BioGRID) [PMID 22939629]; AK1 (IntAct/BioGRID) [PMID 26496610]; AKNA (IntAct/BioGRID) [PMID 16000308]; ALDH7A1 (BioGRID) [PMID 35271311]; AP2M1 (BioGRID) [PMID 34133714]; AQR (BioGRID) [PMID 28561026]; ARHGEF40 (IntAct/BioGRID) [PMID 32203420]; ARMC5 (BioGRID) [PMID 35687106]; BANF1 (BioGRID) [PMID 19759913]; BCLAF1 (BioGRID) [PMID 35271311]; BMI1 (IntAct) [PMID 34316702]; BPI (BioGRID) [PMID 35271311]; BRD4 (BioGRID) [PMID 31239290, 32416067]; C9orf78 (BioGRID) [PMID 35241646, 35271311]; CCDC12 (BioGRID) [PMID 35271311]; CCND1 (BioGRID) [PMID 21654808]; CCNF (BioGRID) [PMID 33729478]; CD2 (BIND/IntAct/BioGRID/HPRD) [PMID 9741631, 9843987, 10404223, 12426371, 15105431, 16000308]; CDC5L (BioGRID) [PMID 28561026]; CDCA5 (BioGRID) [PMID 31010829]; CDK16 (BIND) [PMID 12426371]; CHD3 (BioGRID) [PMID 26344197]; CHD4 (BioGRID) [PMID 28977666].
CD2BP2 interacts with CHRM3 (IntAct/BioGRID) [PMID 28298427]; CLIP1 (BioGRID) [PMID 35831314]; CMBL (IntAct/BioGRID) [PMID 17353931]; COTL1 (BioGRID) [PMID 22939629]; CPSF7 (BioGRID) [PMID 34133714]; CRB1 (IntAct) [PMID 17353931]; CREBRF (IntAct/BioGRID) [PMID 17353931]; CSNK2A1 (IntAct/BioGRID) [PMID 22113938]; CUL3 (IntAct/BioGRID) [PMID 21145461]; CWC22 (BioGRID) [PMID 28561026]; DCD (IntAct/BioGRID) [PMID 17353931]; DDA1 (BioGRID) [PMID 37689310]; DDX20 (BioGRID) [PMID 28561026]; DDX23 (IntAct/BioGRID) [PMID 17353931, 26186194, 26344197, 28514442, 28561026, 33961781 and 2 more]; DDX42 (BioGRID) [PMID 35271311]; DDX46 (BioGRID) [PMID 28561026]; DDX5 (BioGRID) [PMID 28561026]; DDX6 (BIND) [PMID 12426371]; DHX15 (BioGRID) [PMID 28561026]; DHX38 (IntAct/BioGRID) [PMID 28514442, 28561026, 33961781, 35271311]; DHX8 (BioGRID) [PMID 28561026]; DOT1L (BioGRID) [PMID 35850772]; E2F4 (BioGRID) [PMID 35253629]; EAPP (IntAct/BioGRID) [PMID 28514442, 28561026, 33961781, 35271311]; ECD (BioGRID) [PMID 28561026].
CD2BP2 interacts with EFTUD2 (IntAct/BioGRID) [PMID 17353931, 26344197, 28514442, 28515276, 28561026, 33961781 and 2 more]; EGLN3 (BioGRID) [PMID 26972000]; EIF4A2 (IntAct/BioGRID) [PMID 17353931]; EMC2 (IntAct/BioGRID) [PMID 26496610]; EP400 (BioGRID) [PMID 22939629]; ERH (BioGRID) [PMID 35271311]; ESR2 (BioGRID) [PMID 29509190]; EWSR1 (IntAct/BioGRID) [PMID 17353931, 29884807]; FAM50A (BioGRID) [PMID 35271311]; FOXA1 (BioGRID) [PMID 30572598]; FSBP (IntAct/BioGRID) [PMID 17353931]; FYN (IntAct/BioGRID) [PMID 31980649]; FZR1 (BioGRID) [PMID 33306668]; GCFC2 (BioGRID) [PMID 35271311]; GEMIN4 (BioGRID) [PMID 28561026]; GINS3 (BioGRID) [PMID 22939629]; GINS4 (BioGRID) [PMID 22939629]; GJA1 (BioGRID) [PMID 35391932]; GPATCH8 (BioGRID) [PMID 28561026]; H4C1 (BioGRID) [PMID 30804502]; H4C11 (BioGRID) [PMID 30804502]; H4C12 (BioGRID) [PMID 30804502]; H4C13 (BioGRID) [PMID 30804502]; H4C14 (BioGRID) [PMID 30804502]; H4C15 (BioGRID) [PMID 30804502].
CD2BP2 interacts with H4C16 (BioGRID) [PMID 30804502]; H4C2 (BioGRID) [PMID 30804502]; H4C3 (BioGRID) [PMID 30804502]; H4C4 (BioGRID) [PMID 30804502]; H4C5 (BioGRID) [PMID 30804502]; H4C6 (BioGRID) [PMID 30804502]; H4C8 (BioGRID) [PMID 30804502]; H4C9 (BioGRID) [PMID 30804502]; HDLBP (BioGRID) [PMID 36244648]; HEXIM1 (BioGRID) [PMID 29845934]; HNRNPUL1 (BioGRID) [PMID 28561026]; HSD17B10 (IntAct/BioGRID) [PMID 29128334]; HTATSF1 (BioGRID) [PMID 28561026]; IBTK (IntAct) [PMID 17353931]; ISY1 (BioGRID) [PMID 28561026]; KCNH1 (HPRD) [PMID 11943152]; KHDRBS1 (IntAct) [PMID 15105431]; KHK (IntAct/BioGRID) [PMID 17353931]; KIAA1143 (BioGRID) [PMID 33961781]; KIF14 (BioGRID) [PMID 31586073]; KIF22 (IntAct/BioGRID) [PMID 26496610]; KLHL36 (IntAct/BioGRID) [PMID 28514442, 28561026, 33961781]; KPNA1 (BioGRID) [PMID 28561026]; KPNA6 (BioGRID) [PMID 28561026]; LMNA (BioGRID) [PMID 25948554].
CD2BP2 interacts with LRRK1 (IntAct/BioGRID) [PMID 24947832, 29513927]; LRRK2 (IntAct) [PMID 24947832]; LSM2 (BioGRID) [PMID 29395067]; MAGED1 (IntAct) [PMID 16000308]; MALAT1 (BioGRID) [PMID 28973437]; MEN1 (BioGRID) [PMID 35850772]; MFAP1 (BioGRID) [PMID 28561026, 35271311]; MGA (BioGRID) [PMID 22939629]; MOV10 (BioGRID) [PMID 22658674]; MYC (BioGRID) [PMID 36424410]; NAA30 (IntAct/BioGRID) [PMID 28514442, 28561026, 33961781]; NAA35 (BioGRID) [PMID 28561026]; NAT10 (BioGRID) [PMID 34133714]; NEDD1 (BioGRID) [PMID 28561026]; NEDD4 (IntAct) [PMID 16000308]; NFX1 (BioGRID) [PMID 31059266]; NKTR (BioGRID) [PMID 35271311]; NLE1 (BioGRID) [PMID 37689310]; NONO (BioGRID) [PMID 28561026]; NTRK1 (BioGRID) [PMID 25921289]; NUDT21 (IntAct/BioGRID) [PMID 17353931]; NUP43 (BioGRID) [PMID 37689310]; NXF1 (BioGRID) [PMID 22658674]; OBSL1 (IntAct/BioGRID) [PMID 28514442, 33961781]; OGT (BioGRID) [PMID 32994395].
CD2BP2 interacts with OTUB1 (IntAct) [PMID 26752685]; P4HB (IntAct/BioGRID) [PMID 17353931]; PAXBP1 (BioGRID) [PMID 35271311]; PAXIP1 (BioGRID) [PMID 22990118]; PHF5A (BioGRID) [PMID 28561026]; PLEKHA4 (BioGRID) [PMID 31091453]; PLP2 (BioGRID) [PMID 22939629]; PLRG1 (BioGRID) [PMID 28561026]; PNISR (BioGRID) [PMID 28561026]; PNN (BioGRID) [PMID 35271311]; POLK (IntAct/BioGRID) [PMID 26496610]; POLR3C (BioGRID) [PMID 26344197]; POMP (BioGRID) [PMID 22939629]; PPIH (BioGRID) [PMID 35831314]; PPP1CA (IntAct/BioGRID) [PMID 19389623, 22365833, 27880917, 28561026, 29669786]; PPP1CB (BioGRID) [PMID 28561026]; PPP1CC (IntAct/BioGRID) [PMID 25416956, 27880917, 28561026]; PRP4K (BioGRID) [PMID 28561026]; PRPF19 (BioGRID) [PMID 28561026]; PRPF3 (BioGRID) [PMID 26344197, 28561026, 35271311]; PRPF31 (BioGRID) [PMID 26344197, 28561026, 35831314]; PRPF38B (BioGRID) [PMID 28561026]; PRPF4 (BioGRID) [PMID 28561026, 35271311, 35831314]; PRPF6 (IntAct/BioGRID/HPRD) [PMID 10788320, 15840814, 17353931, 22365833, 22939629, 26344197 and 6 more]; PRPF8 (IntAct/BioGRID) [PMID 17353931, 22939629, 26344197, 27173435, 28514442, 28515276 and 5 more].
CD2BP2 interacts with PRPSAP1 (IntAct/BioGRID) [PMID 17353931]; PSMD14 (BioGRID) [PMID 30745168]; PSMD9 (BioGRID) [PMID 22939629]; PSMF1 (IntAct/BioGRID/HPRD) [PMID 16000308]; PSPC1 (BioGRID) [PMID 28561026]; PTBP3 (BioGRID) [PMID 34133714]; PUF60 (IntAct/BioGRID) [PMID 17353931]; RAB5B (BioGRID) [PMID 22939629]; RAD18 (BioGRID) [PMID 31076518]; RAD54B (BioGRID) [PMID 17353931]; RAF1 (BioGRID) [PMID 36244648]; RANBP9 (BioGRID) [PMID 35833506]; RBL1 (IntAct) [PMID 17353931]; RBM12 (IntAct) [PMID 16000308]; RBM22 (BioGRID) [PMID 35271311]; RBM39 (BioGRID) [PMID 35271311]; RBM42 (BioGRID) [PMID 28561026, 35271311]; RC3H1 (BioGRID) [PMID 26170170]; RIGI (BioGRID) [PMID 32513696]; RSRC1 (BioGRID) [PMID 35271311]; S100A6 (BioGRID) [PMID 22939629]; S100A9 (BioGRID) [PMID 22939629]; SART1 (BioGRID) [PMID 26344197, 28561026, 33961781, 35271311]; SART3 (BioGRID) [PMID 35831314]; SF1 (IntAct) [PMID 15105431].
CD2BP2 interacts with SF3A1 (BioGRID) [PMID 28561026, 35271311]; SF3A2 (IntAct/BioGRID) [PMID 17332742]; SF3A3 (BioGRID) [PMID 28561026]; SF3B1 (BioGRID) [PMID 28561026]; SF3B2 (BioGRID) [PMID 28561026]; SF3B3 (BioGRID) [PMID 28561026]; SF3B4 (IntAct/BioGRID) [PMID 15105431, 34133714]; SFPQ (IntAct/BioGRID) [PMID 15105431, 28561026, 34133714]; SGTA (BioGRID) [PMID 22939629]; SH3BGRL (BioGRID) [PMID 22939629]; SLU7 (BioGRID) [PMID 28561026]; SMU1 (IntAct/BioGRID) [PMID 22365833, 27173435, 35271311]; SNCA (BioGRID) [PMID 36634849]; SNRNP200 (IntAct/BioGRID) [PMID 17353931, 22939629, 26344197, 27173435, 28514442, 28561026 and 3 more]; SNRNP27 (BioGRID) [PMID 28561026]; SNRNP40 (IntAct/BioGRID) [PMID 17353931, 22939629, 26186194, 28514442, 28561026, 33961781 and 2 more]; SNRNP70 (BioGRID) [PMID 28561026, 29802200]; SNRPA (IntAct/BioGRID) [PMID 15105431, 35271311]; SNRPA1 (BioGRID) [PMID 28561026]; SNRPB (IntAct/BioGRID/HPRD) [PMID 15105431, 16000308, 22939629, 25416956, 28514442, 28561026 and 5 more]; SNRPB2 (BioGRID) [PMID 28561026]; SNRPC (BioGRID) [PMID 35271311]; SNRPD1 (IntAct/BioGRID) [PMID 28514442, 28561026, 33961781, 35271311]; SNRPD2 (IntAct/BioGRID) [PMID 28514442, 33961781, 35271311]; SNRPD3 (BioGRID) [PMID 28561026, 33961781].
CD2BP2 interacts with SNRPE (IntAct/BioGRID) [PMID 28514442, 28561026, 33961781, 35271311]; SNRPF (IntAct/BioGRID) [PMID 17353931, 22939629, 28514442, 33961781, 35271311]; SNRPG (IntAct/BioGRID) [PMID 17353931, 28514442, 33961781]; SNRPGP15 (IntAct) [PMID 28514442]; SNRPN (IntAct/BioGRID) [PMID 15105431, 28514442, 28561026, 33961781, 34133714]; SNW1 (BioGRID) [PMID 28561026, 35271311]; SP7 (IntAct/BioGRID) [PMID 35140242]; SRRM1 (BioGRID) [PMID 28561026]; SRRM2 (BioGRID) [PMID 28561026]; SRSF1 (BioGRID) [PMID 28561026]; SRSF11 (BioGRID) [PMID 28561026]; SRSF4 (BioGRID) [PMID 28561026]; SRSF6 (BioGRID) [PMID 28561026]; SSRP1 (BioGRID) [PMID 35271311]; STAU1 (BioGRID) [PMID 36232890]; SYNJ1 (IntAct) [PMID 15105431]; TBL1XR1 (BioGRID) [PMID 22939629]; TCAF1 (BioGRID) [PMID 28561026]; TFIP11 (BioGRID) [PMID 35271311]; THRAP3 (BioGRID) [PMID 35271311]; TLE3 (BioGRID) [PMID 37689310]; TOE1 (BioGRID) [PMID 28561026]; TOP3B (BioGRID) [PMID 35748872]; TP53BP1 (IntAct/BioGRID) [PMID 29656893]; TRAF7 (IntAct/BioGRID) [PMID 28514442, 33961781].
CD2BP2 interacts with TRAPPC6A (IntAct/BioGRID) [PMID 32296183]; TRIM67 (BioGRID) [PMID 36215168]; TSSC4 (IntAct/BioGRID) [PMID 26186194, 28514442, 28561026, 33961781]; TUBG1 (BioGRID) [PMID 28561026]; TUBGCP2 (BioGRID) [PMID 28561026]; TUBGCP3 (BioGRID) [PMID 28561026]; TUBGCP4 (BioGRID) [PMID 28561026]; TUBGCP5 (BioGRID) [PMID 28561026]; TUBGCP6 (BioGRID) [PMID 28561026]; TXNL4A (BIND/IntAct/BioGRID/HPRD) [PMID 15840814, 28514442, 33961781, 34133714, 35271311]; U2SURP (BioGRID) [PMID 28561026]; UBE2M (BioGRID) [PMID 28581483]; UBE2V2 (BioGRID) [PMID 22939629]; UBQLN4 (BioGRID) [PMID 22939629]; USP19 (BioGRID) [PMID 25036637]; USP39 (IntAct/BioGRID) [PMID 17353931, 19615732, 28561026, 33961781, 35271311]; VIRMA (BioGRID) [PMID 29507755]; WBP11 (IntAct/BioGRID/HPRD) [PMID 16000308, 28561026]; ZC3H18 (BioGRID) [PMID 29298432]; ZNHIT2 (IntAct/BioGRID) [PMID 28514442, 28561026, 32296183]; ZRANB1 (BioGRID) [PMID 35944360].
CD2BP2 is in a complex with ACIN1 (CORUM) [PMID 12226669]; ALYREF (CORUM) [PMID 12226669]; AQR (CORUM) [PMID 12226669]; BCAS2 (CORUM) [PMID 12226669]; BUD13 (CORUM) [PMID 12226669]; BUD31 (CORUM) [PMID 12226669]; CACTIN (CORUM) [PMID 12226669]; CDC40 (CORUM) [PMID 12226669]; CDC5L (CORUM) [PMID 12226669]; CDK12 (CORUM) [PMID 12226669]; CFAP20 (CORUM) [PMID 12226669]; CIRBP (CORUM) [PMID 12226669]; CPSF6 (CORUM) [PMID 12226669]; CRNKL1 (CORUM) [PMID 12226669]; CTNNBL1 (CORUM) [PMID 12226669]; CWC15 (CORUM) [PMID 12226669]; CWC22 (CORUM) [PMID 12226669]; DDX17 (CORUM) [PMID 12226669]; DDX23 (CORUM) [PMID 12226669]; DDX39B (CORUM) [PMID 12226669]; DDX3X (CORUM) [PMID 12226669]; DDX41 (CORUM) [PMID 12226669]; DDX46 (CORUM) [PMID 12226669]; DDX5 (CORUM) [PMID 12226669]; DHX15 (CORUM) [PMID 12226669].
CD2BP2 is in a complex with DHX16 (CORUM) [PMID 12226669]; DHX38 (CORUM) [PMID 12226669]; DHX8 (CORUM) [PMID 12226669]; DHX9 (CORUM) [PMID 12226669]; DNAJC8 (CORUM) [PMID 12226669]; EFTUD2 (CORUM) [PMID 12226669]; EIF4A3 (CORUM) [PMID 12226669]; ESS2 (CORUM) [PMID 12226669]; HTATSF1 (CORUM) [PMID 12226669]; IGF2BP3 (CORUM) [PMID 12226669]; IK (CORUM) [PMID 12226669]; ISY1 (CORUM) [PMID 12226669]; LSM2 (CORUM) [PMID 12226669]; LSM3 (CORUM) [PMID 12226669]; LSM4 (CORUM) [PMID 12226669]; LSM6 (CORUM) [PMID 12226669]; LSM7 (CORUM) [PMID 12226669]; LUC7L3 (CORUM) [PMID 12226669]; MAGOH (CORUM) [PMID 12226669]; MFAP1 (CORUM) [PMID 12226669]; MOV10 (CORUM) [PMID 12226669]; MTREX (CORUM) [PMID 12226669]; NCBP1 (CORUM) [PMID 12226669]; NCBP2 (CORUM) [PMID 12226669]; NUDT21 (CORUM) [PMID 12226669].
CD2BP2 is in a complex with PABPC1 (CORUM) [PMID 12226669]; PAXBP1 (CORUM) [PMID 12226669]; PLRG1 (CORUM) [PMID 12226669]; PPIE (CORUM) [PMID 12226669]; PPIH (CORUM) [PMID 12226669]; PPIL1 (CORUM) [PMID 12226669]; PPIL2 (CORUM) [PMID 12226669]; PPIL3 (CORUM) [PMID 12226669]; PPM1G (CORUM) [PMID 12226669]; PPWD1 (CORUM) [PMID 12226669]; PRP4K (CORUM) [PMID 12226669]; PRPF18 (CORUM) [PMID 12226669]; PRPF19 (CORUM) [PMID 12226669]; PRPF3 (CORUM) [PMID 12226669]; PRPF31 (CORUM) [PMID 12226669]; PRPF4 (CORUM) [PMID 12226669]; PRPF40A (CORUM) [PMID 12226669]; PRPF6 (CORUM) [PMID 12226669]; PRPF8 (CORUM) [PMID 12226669]; PUF60 (CORUM) [PMID 12226669]; RBM15 (CORUM) [PMID 12226669]; RBM17 (CORUM) [PMID 12226669]; RBM22 (CORUM) [PMID 12226669]; RBM25 (CORUM) [PMID 12226669]; RBM39 (CORUM) [PMID 12226669].
CD2BP2 is in a complex with RBM8A (CORUM) [PMID 12226669]; RNPS1 (CORUM) [PMID 12226669]; SART1 (CORUM) [PMID 12226669]; SF1 (CORUM) [PMID 12226669]; SF3A1 (CORUM) [PMID 12226669]; SF3A2 (CORUM) [PMID 12226669]; SF3A3 (CORUM) [PMID 12226669]; SF3B1 (CORUM) [PMID 12226669]; SF3B2 (CORUM) [PMID 12226669]; SF3B3 (CORUM) [PMID 12226669]; SF3B4 (CORUM) [PMID 12226669]; SF3B6 (CORUM) [PMID 12226669]; SLU7 (CORUM) [PMID 12226669]; SMNDC1 (CORUM) [PMID 12226669]; SMU1 (CORUM) [PMID 12226669]; SNRNP200 (CORUM) [PMID 12226669]; SNRNP27 (CORUM) [PMID 12226669]; SNRNP40 (CORUM) [PMID 12226669]; SNRNP70 (CORUM) [PMID 12226669]; SNRPA (CORUM) [PMID 12226669]; SNRPA1 (CORUM) [PMID 12226669]; SNRPB (CORUM) [PMID 12226669]; SNRPB2 (CORUM) [PMID 12226669]; SNRPC (CORUM) [PMID 12226669]; SNRPD1 (CORUM) [PMID 12226669].
CD2BP2 is in a complex with SNRPD2 (CORUM) [PMID 12226669]; SNRPD3 (CORUM) [PMID 12226669]; SNRPE (CORUM) [PMID 12226669]; SNRPF (CORUM) [PMID 12226669]; SNRPG (CORUM) [PMID 12226669]; SNU13 (CORUM) [PMID 12226669]; SNW1 (CORUM) [PMID 12226669]; SPEN (CORUM) [PMID 12226669]; SRRM1 (CORUM) [PMID 12226669]; SRRM2 (CORUM) [PMID 12226669]; SRRT (CORUM) [PMID 12226669]; SRSF1 (CORUM) [PMID 12226669]; SRSF11 (CORUM) [PMID 12226669]; SRSF2 (CORUM) [PMID 12226669]; SRSF3 (CORUM) [PMID 12226669]; SRSF4 (CORUM) [PMID 12226669]; SRSF5 (CORUM) [PMID 12226669]; SRSF6 (CORUM) [PMID 12226669]; SRSF7 (CORUM) [PMID 12226669]; SRSF9 (CORUM) [PMID 12226669]; SYF2 (CORUM) [PMID 12226669]; TCERG1 (CORUM) [PMID 12226669]; TFIP11 (CORUM) [PMID 12226669]; THOC1 (CORUM) [PMID 12226669]; THOC2 (CORUM) [PMID 12226669].
CD2BP2 is in a complex with THOC3 (CORUM) [PMID 12226669]; THOC5 (CORUM) [PMID 12226669]; THOC6 (CORUM) [PMID 12226669]; THOC7 (CORUM) [PMID 12226669]; TRA2B (CORUM) [PMID 12226669]; TRIR (CORUM) [PMID 12226669]; TXNL4A (CORUM) [PMID 12226669]; U2AF1 (CORUM) [PMID 12226669]; U2AF2 (CORUM) [PMID 12226669]; U2SURP (CORUM) [PMID 12226669]; USP39 (CORUM) [PMID 12226669]; VIRMA (CORUM) [PMID 12226669]; WBP11 (CORUM) [PMID 12226669]; WTAP (CORUM) [PMID 12226669]; XAB2 (CORUM) [PMID 12226669]; ZNF207 (CORUM) [PMID 12226669].